Organism: Macaca mulatta
Source: Gene Ontology annotations
Aspect: biological process
Evidence codes: IBA biological aspect of ancestor; IEA electronic annotation

Genes annotated directly (2):
- BMP2 (bone morphogenetic protein 2): involved in, IEA
- IER3IP1 (immediate early response 3 interacting protein 1): involved in, IBA; IEA

GO term: positive regulation of extracellular matrix constituent secretion
Any process that increases the rate, frequency, or extent of the controlled release of molecules that form the extracellular matrix, including carbohydrates and glycoproteins by a cell or a group of cells.
Identifier: GO:0003331
Parent terms: is a regulation of extracellular matrix constituent secretion; is a positive regulation of extracellular matrix organization; is a positive regulation of secretion by cell
Regulates: positively regulates extracellular matrix constituent secretion
